Organism: Homo sapiens
Source: Harmonizome dataset GO Biological Process Annotations 2015
Set type: biological process

Genes (42):
- VTN (vitronectin)
- THBD (thrombomodulin)
- PLAU (plasminogen activator, urokinase)
- PLAT (plasminogen activator, tissue type)
- SERPINB2 (serpin family B member 2)
- TSPAN8 (tetraspanin 8)
- PDGFA (platelet derived growth factor subunit A)
- C1QTNF1 (C1q and TNF related 1)
- CPB2 (carboxypeptidase B2)
- PLAUR (plasminogen activator, urokinase receptor)
- KRT1 (keratin 1)
- SERPING1 (serpin family G member 1)
- ANXA2 (annexin A2)
- APOH (apolipoprotein H)
- KNG1 (kininogen 1)
- TMPRSS6 (transmembrane serine protease 6)
- ALOX12 (arachidonate 12-lipoxygenase, 12S type)
- GP1BA (glycoprotein Ib platelet subunit alpha)
- PDGFB (platelet derived growth factor subunit B)
- NOS3 (nitric oxide synthase 3)
- SERPINF2 (serpin family F member 2)
- SERPINE1 (serpin family E member 1)
- GP5 (glycoprotein V platelet)
- SERPINE2 (serpin family E member 2)
- PRKCD (protein kinase C delta)
- KLKB1 (kallikrein B1)
- PRKG1 (protein kinase cGMP-dependent 1)
- F2 (coagulation factor II, thrombin)
- PLG (plasminogen)
- APOE (apolipoprotein E)
- PROC (protein C, inactivator of coagulation factors Va and VIIIa)
- ADAMTS18 (ADAM metallopeptidase with thrombospondin type 1 motif 18)
- HRG (histidine rich glycoprotein)
- CYP4F2 (cytochrome P450 family 4 subfamily F member 2)
- EDN1 (endothelin 1)
- CYP4F12 (cytochrome P450 family 4 subfamily F member 12)
- F12 (coagulation factor XII)
- F11 (coagulation factor XI)
- UBASH3B (ubiquitin associated and SH3 domain containing B)
- PDGFRA (platelet derived growth factor receptor alpha)
- PROS1 (protein S)
- CD34 (CD34 molecule)

Set: negative regulation of blood coagulation
Any process that stops, prevents, or reduces the frequency, rate or extent of blood coagulation. (Gene Ontology, GO_0030195)
Link: http://amigo.geneontology.org/amigo/term/GO:0030195
